Organism: Xenopus tropicalis
Source: Gene Ontology annotations
Aspect: biological process
Evidence codes: ISS sequence or structural similarity

Genes annotated directly (2):
- henmt1 (HEN methyltransferase 1): acts upstream of or within, ISS
- mettl14 (methyltransferase 14, N6-adenosine-methyltransferase non-catalytic subunit): acts upstream of or within, ISS

Further genes annotated to more specific terms (47):
onecut2 tyw2 mrm2 tarbp1 LOC100492758 mettl1 wdr6 nsun6 thumpd2 tfb2m mettl1-B zcchc4 ramac nsun2 dimt1 trmt44 mettl6 tfb1m mettl16 lcmt2 larp7 mettl5 trmt13 emg1 nsun5
alkbh8 ftsj1 trmt9b trmt5 trmt61a thada trmt61b trmt10b mettl15 trmt10a wdr4 thumpd3 bud23 fdxacb1 nop2 gtpbp3 nsun3 trmt6 ftsj3 fbl dalrd3 tgs1

GO term: RNA methylation
Posttranscriptional addition of a methyl group to either a nucleotide or 2'-O ribose in a polyribonucleotide. Usually uses S-adenosylmethionine as a cofactor.
Identifier: GO:0001510
Parent terms: is a RNA modification; is a macromolecule methylation
Child terms with annotated genes: tRNA methylation (27); rRNA methylation (17); 7-methylguanosine cap hypermethylation (1); RNA (guanine-N7)-methylation (5); snRNA methylation (1)
